Fanconi syndrome
Danio rerio, Alliance of Genome Resources disease annotations

A renal tubular transport disease of the proximal renal tubes characterized by glucosuria, phosphaturia, generalized aminoaciduria and HCO3 wasting.

Identifier: DOID:1062
Synonyms: adult Fanconi anemia; adult Fanconi syndrome; congenital Fanconi syndrome; De Toni-Debre-Fanconi Syndrome; deToni Fanconi syndrome; Fanconi-de-Toni syndrome
Parent terms: is a syndrome; is a renal tubular transport disease
Child terms with annotated genes: Fanconi renotubular syndrome 1 (1); Fanconi renotubular syndrome 2 (2); Fanconi renotubular syndrome 3 (1); Fanconi renotubular syndrome 4 (1); Fanconi renotubular syndrome 5 (1)
Evidence codes: IEA electronic annotation

Associated genes (7):
- ctns (cystinosin, lysosomal cystine transporter): implicated via orthology, IEA based on Ctns (Rno)
- hnf4a (hepatocyte nuclear factor 4, alpha): implicated via orthology, IEA based on Hnf4 (Dme), Hnf4a (Mmu)
- hnf4b (hepatic nuclear factor 4, beta): implicated via orthology, IEA based on Hnf4 (Dme)
- lrp2a (low density lipoprotein receptor-related protein 2a): implicated via orthology, IEA based on Lrp2 (Mmu)
- lrp2b (low density lipoprotein receptor-related protein 2b): implicated via orthology, IEA based on Lrp2 (Mmu)
- slc34a1a (solute carrier family 34 member 1a): implicated via orthology, IEA based on SLC34A1 (Hsa)
- slc34a1b (solute carrier family 34 member 1b): implicated via orthology, IEA based on SLC34A1 (Hsa)

Further genes annotated to more specific terms (3):
- ndufaf6 (NADH:ubiquinone oxidoreductase complex assembly factor 6)
- ehhadh (enoyl-CoA hydratase and 3-hydroxyacyl CoA dehydrogenase)
- gatm (glycine amidinotransferase (L-arginine:glycine amidinotransferase))
